microRNA set: GO0060348 bone development
Species: Homo sapiens
Database: miEAA, miRWalk GO mature

microRNAs (24):
- hsa-let-7b-5p
- hsa-let-7f-5p
- hsa-miR-1-3p
- hsa-miR-106a-5p
- hsa-miR-124-3p
- hsa-miR-125b-5p
- hsa-miR-135b-5p
- hsa-miR-146a-5p
- hsa-miR-149-5p
- hsa-miR-186-5p
- hsa-miR-18a-5p
- hsa-miR-1914-3p
- hsa-miR-192-5p
- hsa-miR-193b-3p
- hsa-miR-19b-1-5p
- hsa-miR-19b-3p
- hsa-miR-215-5p
- hsa-miR-26b-5p
- hsa-miR-335-5p
- hsa-miR-516a-3p
- hsa-miR-516a-5p
- hsa-miR-615-3p
- hsa-miR-941
- hsa-miR-98-5p
